VCB complex
Danio rerio, Gene Ontology annotations

A protein complex that possesses ubiquitin ligase activity; the complex is usually pentameric; for example, in mammals the subunits are pVHL, elongin B, elongin C, cullin-2 (Cul2), and Rbx1.

Identifier: GO:0030891
Synonyms: pVHL-elongin C-elongin B complex; VHL complex; von Hippel-Lindau tumor suppressor complex
Parent terms: is a cytoplasmic ubiquitin ligase complex
Aspect: cellular component
Evidence codes: IEA electronic annotation

Genes annotated directly (1):
- elob (elongin B): part of, IEA
